Gene list: 17660535-TableS4b
Species: Homo sapiens
Database: Harmonizome dataset GeneSigDB Published Gene Signatures
Study: PMID:17660535
Link: http://genesigdb.org/genesigdb/signaturedetail.jsp?signatureId=17660535-TableS4b
Set type: PubMedID
Association: gene-PubMedID associations by PubMedID of publication reporting gene signature
Measurement: association by data aggregation

Genes (2073):
TPCN1, NELFCD, AFMID, CHCHD1, PCMT1, ACRBP, SDC2, MEFV, ZFAND5, OGT, ETL4, RAB25, PINX1, GHR, ADH5, VMA22, XAB2, STIMATE, SVIL, PCBP2, NDFIP1, BPNT2, SLC39A8, LRRC49, BTBD2,
PLIN5, ECEL1, CYTH2, BLVRA, TXNL1, ILKAP, TSC22D1, LGMN, GALNT3, RPS8, GRINA, RASL11B, ZAP70, ST14, ARHGAP1, GAS2, BSCL2, HACD4, MFHAS1, CCDC71, RFTN2, IRF1, NOL6, DHRS1, ORC3,
SUPT16H, TNNT1, OC90, AMPH, ALDH1A2, MEF2A, RGCC, APPBP2, ARFRP1, IFT70A, AKR7A2, COL5A3, PTHLH, EEFSEC, SHROOM1, FAM184B, ABHD3, SHISA2, USP33, ATP1B1, CTSZ, UBE2V1, NEU3, DGUOK, G3BP2,
MOCS2, APLP1, WDR12, LYPD3, KLHL21, GRAMD4, RCSD1, ACYP2, TMEM68, RNF19B, PGAP2, AKT1, SCML2, RASL12, CACFD1, APMAP, SEM1, SLC12A2, SULF2, XPA, PRR12, SERPINH1, GBF1, GAA, UTP6,
GTF3A, ANXA6, ARMC6, TIMP2, NSMCE2, CERS4, PTPRD, CDK2AP1, SUPT6H, CPXM1, LAMB1, TMED3, TBX1, SOSTDC1, YWHAZ, PELI1, PTPN9, CHAC1, RNH1, HLA-E, SCAF4, ACY1, WBP4, RLBP1, NES,
HSPBP1, VEGFC, PDHA1, SPG21, TTC3, DHPS, CORO1C, ALDH9A1, S100B, LY96, SSB, AAMP, SH3GLB2, MYL12B, STX5, TM9SF2, LNX2, DHDDS, PIGO, DKK1, NTN1, IL6R, ALDH1A3, ZNF616, PDLIM1,
UAP1L1, HSPA2, PALS1, GPSM1, TGS1, NKD1, PPIG, THRB, TRIL, GSTT1, CBLL1, PLEKHG6, GABRP, RAPGEF1, GBX2, FEZ1, CEP70, PMEPA1, LRATD1, ZNF292, UNC50, PRXL2B, AHNAK, SPAST, SLAIN2,
MFAP1, ANKFY1, SPHK2, LIMCH1, ARHGAP27, PTPN11, CSTF2T, TNPO3, MBOAT2, SMARCA2, NINJ1, GGA2, CD83, HNRNPDL, EEIG1, TSC22D3, ERBIN, TRAF3, CDK11B, GRM8, SPTBN2, ENC1, MYO5B, GSG1, PCOLCE,
PPAT, TTC8, CUX1, UBXN1, PELP1, IRX1, TRIB2, PARM1, HYOU1, PSMD12, SFXN2, CAMK1D, CLCN3, SERF2, DGKA, IRAK1, CCDC80, FAAP24, MEIS1, PLP1, KRT10, GNA14, S100A10, CCT8, WDR26,
RIPK1, MDK, RAB4A, KIF2C, BCAT1, SLC35E1, GTF2IRD2, MTCH1, ZNF519, PRMT1, COL6A1, RIMKLB, GRB7, ITSN1, CLIP4, RNF112, TOMM22, GCNT2, TCF7L1, SLC6A8, PTK2B, ENO3, VPS52, BLCAP, PEPD,
UBC, TIMP3, MRTO4, TMEM144, RNF14, DERA, SOX4, GP1BB, PEX6, SPA17, UBE3A, ESRP2, PXMP4, GLRX3, PRDX2, OBSL1, PUM2, SNRPN, FOXM1, DYRK1A, KARS1, KCNJ6, SORCS1, ACADVL, EXOSC7,
TAF1D, FTSJ3, PCMTD2, BCL9, FNTA, GTF3C6, RAI14, CNTD1, DLG1, C8orf33, RNF38, NFKB2, AFF4, MB, SIPA1L2, NSFL1C, PIP5KL1, CCNI, VCAN, FZD6, RNF123, SART1, HSBP1, NUDT9, KDM5B,
NDUFA3, SEMA4D, PDXDC1, PGGHG, YIPF2, HDGF, SMARCD3, SEC14L1, SGF29, CHD8, PLEKHA7, LRRN1, CEP250, CTNNBL1, CYB5R3, TRIM23, IDH3A, PER2, MYCBP, KPNA1, MYBBP1A, DDR1, ACAT2, IL36A, FAM76B,
NCAM1, SERHL, PCM1, RAB6B, SLC15A2, EIF3C, URI1, ANKMY2, THRA, MRPL49, MAP4K5, FABP5, HLA-A, ATAD2B, AIRE, THOC2, TAC1, SNX18, ADD1, COL13A1, ISL1, ZNF423, ETFB, CAMKV, POLR1B,
CHCHD7, ACOT1, OXNAD1, F11R, PUM1, CFAP100, DPP8, CA13, TBX3, FYN, POLR2I, MRPL41, LIMK1, MECR, CSAD, ABCF1, OXR1, SP4, ZDHHC4, SPP1, NRCAM, CNNM3, DNPEP, GPAM, MARCKSL1,
CANX, NGFR, TEP1, ICMT, STK11IP, UBXN2B, LMO7, EWSR1, C1GALT1, PCNA, ELP1, DCUN1D5, CREB3, SMARCA4, MSRA, INTS6L, TCF4, FBXO17, AXIN2, PES1, CDR2, EFNB2, CLU, SLC6A15, NLK,
RALA, NACC2, MRPL22, MIER2, UBE2D2, MAN2A1, ZMAT2, FHIT, MACROH2A1, YBX3, MBTD1, REST, ZFYVE27, CSTF1, SSR1, TIMELESS, ADGRE1, ETS1, PRX, PTPN21, PRSS23, ADD2, BRK1, ARHGEF10, TRADD,
TOMM6, COL14A1, THBS1, ERC1, FADS2, C1orf159, ERRFI1, ADA, CARM1, RAF1, PHACTR1, SEC11C, GLB1, HADHA, RNF146, H2AJ, MRPS5, H2AC25, MRPS26, JOSD2, LETMD1, PSMD11, ARF4, EGLN3, DUSP11,
ZKSCAN3, ASPSCR1, NEUROD1, MCM3, SERPINF1, BMPR1A, MORC3, TCERG1, REM2, RAD50, ELOVL7, TRIM32, NCOR1, GAP43, MAVS, SCFD1, CRLF1, CRLF3, CBLN1, TSPAN3, GAB2, LMO4, ERP29, PPIB, SLC11A1,
ENO1, CCM2, LCP1, SRSF10, NEK8, DPYSL3, HACD3, CLSTN3, HNRNPC, XRCC1, TLCD2, ZMYM4, ZNF830, CABLES2, ADORA2B, SLC25A42, MTMR4, ZNF704, ATN1, IFT27, F2RL2, HINT1, SDHD, KRAS, TRMT1,
TACC2, FRZB, FLYWCH1, UQCC1, FRRS1, TMEM39A, CDCA3, BDH1, CALR, CFDP1, EIF2AK1, COL11A1, NTS, APLF, SUGP1, NUP42, TMED7, ANXA5, VAT1, CCDC97, CLIC1, FBXW8, BAZ2B, RFLNB, MBNL1,
MOSPD2, RDH10, POLG2, GPLD1, GRN, ACBD6, AUTS2, USP2, TMEM54, OSBPL11, KDM3A, PLET1, GOT1, C1QBP, PTPN14, FTL, FBLN7, CAMK1, FUS, CUEDC1, PTCH1, DNAJC17, EMID1, SRP54, HINFP,
ACSL5, RRP1, GLCCI1, SHPRH, DOCK1, MTIF2, SOX10, DCTN3, SRD5A3, PXK, PRKCZ, ZNHIT1, FAR1, CYP39A1, ERO1B, NOXO1, LUM, CAPN7, SNRNP25, DRG2, VDR, IGSF8, RASGRF1, BTD, NUS1,
SLC35A3, FBXW2, ORC2, POMT2, RPL36AL, CAPN5, IGFBP2, CSNK2A2, SPATA13, SEC24D, TULP4, R3HCC1, LATS2, MDN1, DNA2, PLCG2, EIF4G1, SARAF, BMP2K, BABAM2, PRPF40B, STAM2, CCS, LMAN1, B2M,
ALDOA, LYAR, AP2A1, CDCA5, NAT2, HEY1, HEY2, APOBEC2, LDLR, C19orf53, TJP2, TECR, STX7, U2AF2, FSCN1, NOTCH2, FAAP20, MMAB, TULP1, GNS, CCDC77, CREG1, SMO, PIAS2, RALGPS2,
SLC7A6, ABCB8, WNK4, FPGS, ADAMTS7, AKR1B10, COMT, MARCKS, TES, TWF1, DNMT3B, CES1, UBE2E2, PHLDB1, PTPRU, NR2F2, POF1B, PSMC5, MTSS1, SNCA, ARL6IP6, SNX17, PRELID3B, PRRT1, PLPP2,
CACNA1H, ENY2, GADD45GIP1, CPE, BLOC1S3, PLSCR3, TEAD2, VCF1, SSBP3, SPOP, HNRNPUL2, GRWD1, IK, NTM, SET, APP, HIVEP2, YTHDF3, SLC48A1, AGR3, COL4A1, PLEKHA2, AVL9, HSD17B4, ATP6V1D,
ZNF445, CADM4, EIF5A, SEMA3B, GNPNAT1, ANXA2, DYNC1I1, TRIP13, RPS6, ANK3, NIPSNAP1, MOXD1, PRKAG1, AFG3L1P, NDUFB8, EFNA5, COG2, CSDE1, GATAD2A, BMI1, NFKBIE, MRPS33, CALD1, SUV39H2, ZNF280D,
SURF2, ATP7A, SLCO1A2, KCTD11, RTKN, KPNB1, STRN3, PSMD3, HERPUD2, BCCIP, SOX13, TUBB4B, UTP11, HAPLN1, KHDC4, DCX, PMPCA, PPP1R15A, ATP5F1D, TCF25, ARRDC1, WNT5A, CACNA2D3, FBXO4, KTI12,
TMEM179B, CLCN7, KTN1, METAP1, NHERF2, CISH, LPIN2, RABGGTA, B4GALT7, PTCD2, NDUFA8, FAM241B, G3BP1, NEO1, H2BC4, FBXO16, INPP5K, HDGFL3, FKBP4, LAD1, DENR, LTA4H, CDC42EP3, FOXO1, PERP,
TRIM24, IRF5, TWF2, DSTYK, CHST2, TRIM62, CEP85, TPM1, EPB41L1, METTL17, CLDN7, PFKM, ANAPC13, TCTN2, PCID2, OCIAD1, MINDY1, RANBP2, SPON1, DDX27, KMT5B, ZFHX3, PITPNC1, FEZ2, SLC44A3,
MYPOP, EIF4A3, RFXANK, RGS9, SOAT1, KIF5B, CUX2, FDPS, BCL2L1, ALYREF, SOCS3, CCNH, PRKD3, SMARCA1, ANKRD54, RTN1, STAT6, RRM2B, SURF4, MSANTD4, RHPN2, ABCA1, GNG13, LAMP2, PDE4DIP,
SLC2A5, LUC7L3, ITGAV, ST8SIA3, NDUFB10, AHR, MSL3B, HIPK3, CHAC2, ACTN3, MTOR, FUNDC2, PDCD6IP, CNPY2, FXYD3, SCG5, PDAP1, PRR15, HAP1, TRIM26, TRIM27, APBB2, EEF1D, ITM2B, COP1,
ADSS1, MAP3K3, EPRS1, SSX2IP, NOCT, LXN, PSMB6, PLK1, NTRK2, RNPS1, KRT7, SYPL1, MRPL3, BCAS3, FRK, KIAA1143, XIAP, DELE1, MAP1LC3A, BUB1, MARCHF7, MTHFD2, CAPN10, UBE2D3, KLF6,
BAK1, NECAP1, CCDC47, ELF1, TFB1M, HSPA4, CCNQP1, YWHAB, SLC6A6, PIGS, NGDN, BLOC1S6, KCTD14, B4GALNT1, OTX2, TDG, GTF2F2, NPNT, FKBP8, SARS1, MSX1, RAB24, MTRR, MYO5C, BUB3,
RBM6, PLEKHB1, CRYZ, PHTF2, SNAP91, PRNP, NUCB2, SLIRP, ASB8, SHROOM3, SLC25A13, POLD4, ALDH18A1, IAH1, AAK1, MYO1C, PER3, POLR3C, RBM5, UCN2, MMP23B, TSPAN7, TMED2, NTF3, DAP3,
DCAKD, PPP1R11, ECPAS, SMAD4, MAFG, HS3ST1, MTARC2, TOMM70, HMGCS1, PCMTD1, TMEM230, USP19, RPS9, DIPK2A, PGRMC2, VAMP1, ACSL4, SASH3, METRNL, WASHC4, IMMT, SLC25A44, SYTL3, MGST1, PCBD2,
PMEL, IGFBP4, ZMYND11, PDGFC, RUFY3, MYCBP2, CD302, CWC27, ZHX1, NECTIN2, CA4, SMYD5, VPS72, HIRA, SRA1, ENPP1, GRIA4, COX5B, TMSB10, MCOLN1, PLEKHA4, LRRTM1, NCOA5, POGLUT2, ELP2,
ELOVL6, TP53INP1, TGFB2, STK11, GPT2, SOD1, ADPRH, FKBP5, PARD3, HSD17B11, TMPRSS5, NFAT5, SIL1, RHOB, GFRA1, CELF4, MAPK3, ANKRA2, PRPF31, GPATCH4, CUEDC2, PSIP1, FGFR1, PPP1CA, PKM,
MCAM, SSBP2, SERGEF, SDF4, CACNA2D2, VPS4B, IFTAP, PPP2R2B, SSPN, FBLN1, ARHGEF12, CARHSP1, AKAP12, CNP, ADGRV1, EPHA7, TPD52, NOC4L, CDK4, RP9, IGFLR1, RRBP1, SATB1, CASD1, SUMO3,
ZC3HC1, NDST1, HTRA3, TTC13, CSTB, ST7, LONP2, TRAF3IP2, RNASEH2C, CSTF2, RAP2C, ITGB6, MRFAP1, CSNK1A1, H3-3A, PTGDS, TRIP12, GSS, CDK2, KRT23, UBE2I, CRAMP1, MTMR10, MDH2, ABCB1,
PSMA3, KHDRBS3, HNRNPA3, TSLP, EFR3A, SIGMAR1, NUDC, SLC30A2, BRMS1, EIF2B2, EDF1, MAP2K1, DDX46, CHMP4B, TULP2, CD300C, LAMA1, TERF2, ZBTB7B, PKP3, INSL6, SNAP47, BMERB1, VAMP8, RPUSD1,
EPS8L2, TM9SF3, LTN1, NAA30, MCM7, ABCB4, LRP4, MRPS7, AGL, GTF2B, DGCR6, CCNE1, AP3B2, AP3S2, RAB22A, RAB29, UBE2J1, GSN, DDX25, MGLL, ITM2C, POMC, TIMM10, MCRIP2, PTPRF,
FOXG1, SLC7A4, HUS1, SEC61A1, ITPR1, DACH2, RNF207, TMEM181, CHMP2A, IGBP1, RANGRF, ZDHHC14, SLC24A3, MANBAL, PRPF6, SPC25, FN1, GFER, ING1, AKAP1, SRRM2, GORASP2, RAB14, MELTF, DYNLL2,
PHKB, PSAP, SEMA4G, PARP2, ZNF143, GNG12, CORO1B, IGDCC3, STX8, SYK, YAP1, GSTT2, PSMA6, MAPKAPK2, CFAP141, MTDH, OFD1, UTP18, RPL35, TNIP1, CELA1, WDR81, SNRPD3, ANKHD1, NFIB,
CAD, PPM1A, GLO1, ZFHX4, DNAJB12, UTRN, ZUP1, MERTK, PIP5K1B, ATXN7L3B, RUVBL1, CD8B, KNSTRN, E2F1, FKBP9, C1QTNF12, TMBIM1, TLE1, STUB1, EFHD2, OSGEP, PHPT1, GABPA, RCAN3, KAT2A,
TLE2, TRIM2, OXT, ZNF503, MAN1A1, SLC35B4, VNN1, CHL1, HSPA14, CDC5L, DMKN, ARL2BP, MPP3, CLDN8, LSM14B, EMC10, PLXDC2, FST, SRPRB, CHRAC1, TYW1, SERPINE2, RWDD1, VPS33B, RPL14,
TNFRSF19, SAFB, MARCHF6, GET3, INTS15, TAF1C, PLAT, TAF13, GRIA2, ANP32A, VIT, RAB15, DAB1, STRA13, TIAL1, ADAMTS5, GPAA1, FGD2, GRK5, RRAGA, TRAPPC1, ZFP92, AP1G2, UBXN6, PTGR1,
CMPK2, PRELP, CPPED1, DAB2, FUT9, SLC38A2, TM2D1, FURIN, GREB1, MLX, ASCC1, GOLIM4, FLNB, CDC50A, RPL22, MKLN1, ZFAND2B, NRDC, PCP4, FBF1, TANC1, PRMT3, HNRNPD, REV3L, PCTP,
MRPL51, PLA2G2D, STARD3NL, ICA1, RNPEPL1, OPA3, ARL6IP5, SEC24C, TRIM28, COPG1, NAP1L2, OSBPL1A, SLCO5A1, COG1, KRT86, LARGE1, EXOSC10, PRPF38B, LRIG1, FZD7, BMP1, YIPF7, GRHL2, PTP4A2, ATG7,
NRBP2, TRIO, CELSR2, SNRNP70, ABCD4, PTMA, EMC2, SLMAP, TJP3, WIPI1, MCM3AP, RHEB, MSL2, RBMS1, CBR1, SMOC2, SNX10, EIF1AX, BRD3, MAOA, MED26, KHDRBS1, ARL4A, TP73, BMP6,
B3GALNT1, SFPQ, PADI4, RAP2A, XPR1, PTPRE, AGBL5, ZMAT3, PLAAT3, IER5, TIPE1, CACNA2D1, PAICS, MFN2, KCTD10, CYBRD1, DNAH8, ATRX, TAOK3, LTV1, ACLY, USP14, FUBP1, DNM2, RPL28,
ABHD16A, UBE2S, FKBP3, ZBTB17, SNRNP48, FOXP1, TOMM20, RNF141, ASRGL1, TPM3, CXXC5, CRTAP, PCYOX1, MYL11, APCDD1, NDUFA9, SOX11, SLIT3, CREB3L2, USP11, NDUFA7, CD1D, MAL, PLCD1, POLR2L,
TENM4, ZFP37, GATAD1, MTMR3, RBMX, NOLC1, SCARA3, FAM20B, EIF5, CYP4V2, UGP2, HYPK, SMIM7, ID2, RAD23B, MASP1, TUBB4A, RXRG, DUSP9, GTPBP4, FJX1, MME, MATK, PPP1R21, PLOD1,
ALOXE3, MCTS1, CAPRIN1, GNB4, FNDC3A, SIRAL1, FLII, KIAA2013, CLDN1, TBX6, SH3BGR, HGF, CA3, AMOT, RERG, NOP56, GTF2F1, JUN, SNX6, SLC35C1, NOTCH1, SWI5, RSPH3, SLC30A4, CLCNKA,
RUSC1, CHD1L, LAMTOR3, GLRX, MAP4K4, KLHL26, EIF4EBP1, PPP2R3C, ANXA11, WIPI2, PUF60, WWC1, ZNF821, SHISA5, RDH11, ACAD9, RND3, SCARB1, CLDN4, NOTCH4, DCUN1D1, NLRX1, CCDC91, TMEM158, GAS1,
RPL13A, PIMREG, PDE6G, GSTM2, PAXBP1, APEX1, LMBR1L, EPB41L4A, SBNO1, PRSS8, GMPPA, BAZ1B, NHP2, AIF1L, DYNLRB1, MSL1, ZBTB14, NOMO1, UBE2E3, PAK1, COX20, COMMD1, ADIPOR2, CD164, IFITM2,
MRPL39, KXD1, DNAJC2, KMT2C, NUP153, BCKDK, ARMCX1, RPS24, LOC102723903, MAP3K8, CEP20, ATXN10, PRMT2, MRPL13, COL9A3, PRKAR1A, HMX2, NUDT22, BTG1, DNAJC18, GSTM5, RBPMS, CXCL16, AIP, ARID3A,
CRYM, LTBP3, MYLK, NECTIN3, C1QTNF5, MYNN, UBE2L3, GTF2H4, MAP2K6, TUBA4A, SYNGR1, CDK16, SLC35A2, FTH1, CSNK1D, PKDCC, NTNG1, TRIR, DCTN6, HARS2, DMAP1, KAT6A, SNX30, MSH3, NAGK,
FRMD5, EZH1, SLC25A28, DLL1, CDS2, RELA, LRBA, RTF2, FHOD3, TRIM44, CCDC9, PIAS1, PDCD2, ZFR, ST3GAL5, SLC25A51, USP34, LOXL2, PRKCSH, TRIM41, NCAPD2, LIMS2, SUMO2, RAVER1, ARRB1,
SLC26A4, ACP1, RIMS2, SLC25A4, CBX5, MPC2, FERRY3, DERL2, DSC2, SLC26A1, MARK1, KLHL22, JUND, SAFB2, LPCAT3, ALG3, ERO1A, DDIT3, KDM6A, SYCE2, LMX1A, PAF1, HYAL1, EML5, PSMD4,
STAM, MORF4L1, FAM111A, ADAMTS15, TCF12, BMP2, MID1IP1, EID1, UBE2R2, TUSC2, KLF9, BAMBI, PLEKHO2, GLUD1, GTF2IRD1, MAT2A, RAI1, GRK2, PARP8, SOX5, TARBP2, LOC728392, DLX1, PTTG1IP, ITPA,
ATP7B, PNRC1, GLG1, SORD, SORBS1, SECISBP2L, DDX5, COPA, POLR1E, SPCS2, C9orf40, STX4, TUBB6, SMARCA5, FRMD4B, ZFP36L1, KNOP1, CA14, NPEPPS, RANBP9, PTTG1, SPARCL1, ZNF362, GPANK1, CDH2,
FOXK1, FGF9, ITGB1, KLF4, ARMCX3, PPM1B, SPARC, BEX4, NUDT13, ARVCF, WBP1L, COQ5, VIM, RPS6KA3, ACAT1, CDH11, DPP4, TIMM50, DLGAP4, IGFBP5, OARD1, PDLIM5, C5orf24, MIF, HIP1R,
ITGA4, DAP, HAT1, BEX3, PPRC1, CLCC1, LPAR3, SMARCAD1, PBXIP1, CEACAM1, NME7, RGS2, WNK2, WASL, TARS2, MXD3, ZMYND19, DDX19A, PTMS, EGFR, PHGDH, HEXA, RNF128, BNIP3L, MEST,
RNF115, RNF220, SFRP4, TPI1, PIP4K2C, CRABP2, MITF, SERF1A, STRBP, PPP1R18, HSDL2, FLAD1, SEMA3E, TSPAN31, C2CD2L, DACT1, SUSD4, MPRIP, PQBP1, UCK2, TOB2, FAM216A, SLX9, HMGCS2, ANKRD24,
SLF1, MAN2C1, RBP1, IFT25, MYL9, HEXIM1, WDR36, USP9X, TIRAP, XBP1, HIP1, NIPAL2, RDH13, PRDM1, CHD6, RXRA, GNB2, NAB1, VARS1, PPIF, TRPC1, TGFB3, CAMTA2, FBRS, TECTB,
SMAD3, FBXO9, ZCCHC3, CD151, CCNT2, NFKBIB, LDB1, DPYD, ANKRD17, POU2F1, APH1A, PRPF40A, RAP1GDS1, ARHGAP20, IL1RAP, LDLRAP1, MEIS2, NAF1, TOX, KRT79, ADCY2, TMEM9, PRMT5, HABP4, SEMA3A,
DDX41, STAP2, KIF23, UCHL1, RRM2, ZDHHC8, COX7A1, LRCH4, SYAP1, RALY, NTRK3, RCOR2, DDC, TECTA, RIMOC1, TRPC2, PLPP3, GALM, PDLIM2, RNASET2, EIF3H, PPIH, QSER1, JMJD1C, ATF7IP,
NANS, SHKBP1, MTHFR, ALAD, POLB, SRPK2, SLC29A1, PRRG2, CRABP1, PRPF8, UCKL1, RAB2A, RPP30, DHRS4, RCAN2, RSPO2, STAG2, RNASEL, PA2G4, GSR, C11orf58, VAV3, NIPBL, KIF4A, BAG1,
UHRF1, LIN28A, PLA2G7, NUF2, PFKL, ARIH1, EDEM3, PREPL, TSHZ1, SIRT7, MEF2D, IRF6, CPA2, NUDT2, WNT4, RARB, SMIM8, SRGAP3, EPHB3, NKAP, STOML2, TOR1AIP2, TRPS1, STK39, SMPX,
ATL3, LIPA, ARL2, MCM5, IRS1, GOLGA4, SFXN3, ADNP, COPE, FGF13, SIX5, PDE4B, MMP15, JMJD6, AFF1, ETS2, GIPC1, CDYL, PARD6A, CHST10, NR4A2, ORAI1, PKP4, ABHD4, NRP2,
ALDH1A1, SP3, H2BC27P, AP3S1, GATA3, TNRC6A, ZDHHC6, RPL13, MRPL21, ADAT2, MAPK13, NXN, PIAS3, CDC50B, CAPN2, PCBP4, GREM2, CTTN, NAP1L1, PPP2CB, NAP1L3, TGFBR1, RGS3, RIPPLY3, EFNA1,
MLF2, LASP1, BTF3, DSG2, SLC7A10, ERCC1, CTBP2, NREP, ANP32E, GSTP1, CHP1, ACO2, SLC4A7, CRACR2B, NF2, MMP14, MYOM1, HMGN3, CAPN6, MRPS18B, DNMT3A, RSAD2, SOX6, GMFB, PCDH20,
PGD, CAMK2G, FKBPL, CD47, DCN, ELP3, JARID2, APOE, PTN, RANGAP1, IER3IP1, RILPL1, SLC20A1, COPS4, CAPNS1, FOXJ3, ESRRA, BZW1, PROSER1, NDRG2, MXD4, QRICH1, FNBP1, ATP6AP2, CIAPIN1,
PPP1R14B, PPT1, KCND2, DBN1, SIN3A, GALNT10, SLC4A1AP, SDHAF1, NAPA, ASH1L, COPS7B, MVB12B, ZDHHC2, CEP350, NLGN2, TXNIP, ALDH2, XPNPEP1, RABGAP1, ALDH4A1, TM2D2, PWP2, PTGR3, YWHAE, NIPA2,
RBBP6, POLR2F, HDAC11, G0S2, CHPT1, ITFG1, HNMT, SNRPD2, CHCHD3, SLC44A2, ATP6V0B, BBX, TOPBP1, CYP26A1, TRPC4AP, TAF5L, PATZ1, VPS16, S100A16, USP48, DDIT4, SCX, ZFP36L2, FIZ1, NUDT14,
PEG3, RPL31, BRD4, SAV1, KLRG1, RAB33A, TCEAL9, RECQL, SLC22A12, EIF2AK4, RPS14, EIF2D, RNGTT, UBR1, EAPP, BCAR1, MED28, IFITM3, GM2A, ARID4B, CAMSAP1, MYLIP, GADD45B, CUL3, CRCP,
BMAL1, NUP58, LZTFL1, PABPN1, CLDN6, TLN1, FFAR2, RIOK2, PINK1, NDUFC1, ATP6V1E2, CLDN3, SUPV3L1, ACIN1, MYADM, GNG5, EPHB4, FAM91A1, FAM107B, ANAPC5, UNC5C, USE1, UBE2G1, DDA1, RIOK3,
MAP3K12, DTL, LYRM2, WARS1, SHE, SCAF8, PWP1, HP1BP3, DNAJC1, WWP2, LRWD1, RAB10, SPRED1, ZNF207, VWF, PENK, TSPO, NUDT16L1, ASXL1, LDHB, TENM2, CASP7, ELOC, ENTPD5, MYH6,
HOMER2, PRKX, CPD, SLC25A10, GDPD1, SHMT1, FOXP3, CCND2, POFUT2, IPO9, COL7A1, USF2, PLPPR4, FAM120A, CACNB3, ZFP90, S100A11, TIA1, LSM12, ATP1A2, GTPBP2, LAMC1, SRSF1, CLDN10, SS18L2,
ARPC4, RGS19, FXN, SIAE, CREBRF, AHI1, ZNF706, TPR, DDX10, TIFA, ABCB7, ASPH, ENPP2, NISCH, SOX21, LAPTM4A, TCF20, CCDC88A, AASS, ART5, SMOC1, FAM234B, HIF1A, SLC12A6, SLC2A1,
ARHGAP5, MYEF2, RND2, ACP6, MRPS14, PRELID1, IVD, TMC6, PFN2, CDC42EP1, PPM1G, RRAGC, MTM1, POSTN, IQGAP1, SEMA5B, NOL11, PCSK5, BCKDHB, RRM1, STAG1, SERBP1, DNER
